negative regulation of translation in response to stress
Arabidopsis thaliana, Gene Ontology annotations

Any process that stops, prevents or reduces the rate of translation as a result of a stimulus indicating the organism is under stress.

Identifier: GO:0032055
Synonyms: down regulation of translation in response to stress; down-regulation of translation in response to stress; downregulation of translation in response to stress
Parent terms: is a negative regulation of translation; is a regulation of translation in response to stress
Child terms with annotated genes: sucrose induced translational repression (1)
Aspect: biological process
Evidence codes: IEP expression pattern

Genes annotated directly (1):
- AT5G02160 (uncharacterized protein): acts upstream of or within, IEP PMID:29720990

Further genes annotated to more specific terms (1):
GBF6
